Organism: Homo sapiens
Source: Probes & Drugs

Targets (5):
- MAOB (monoamine oxidase B): biochemical pActivity 4.14
- PRSS2 (serine protease 2): biochemical pActivity 5.18
- PRSS1 (serine protease 1): biochemical pActivity 5.18
- PRSS3 (serine protease 3): biochemical pActivity 5.18
- MAOA (monoamine oxidase A): biochemical pActivity 4.64

Compound: JNJ-27390467
